exclusion
Homo sapiens, Harmonizome dataset GeneRIF Biological Term Annotations

Set type: biological term
Association: gene-biological term associations from literature-supported statements describing functions of genes
Measurement: association by literature curation

Genes (113):
ABCG2 ACSL1 AKAP5 ALX3 ALX4 APOA4 APOBEC3F APOBEC3G APOL1 APP AQP1 AR ATP2A1 ATP5F1C AURKB AVP BRCA1 BST2 CCDC88A CCND1 CDCP1 CDKN1B CDX2 CELSR1 CIZ1
COL5A3 CYP1B1 DAZAP1 DNMT1 DUT EGF EGFR ELAVL1 ESPL1 ESRRA FCGR2A FLNA FOXA2 FOXC1 FOXO1 FOXO3 GLRA1 GLRB GNAI1 GSK3B HAND2 HEXB HLA-C HNRNPA1 HNRNPA2B1
IDH1 IL1B IL2 IL6R ING1 ITGAM JAZF1 KIF2A KMT2E L1CAM LIMK2 MAF MAOA MAPK15 MAPT MGMT MMP7 NAA10 NFAT5 NFE2L2 NPPB PAX6 PITX2 PLAT PLD1
PLXND1 POU2F1 PPM1H PPP1CB PQBP1 PRKCA PRKCD PROS1 PTEN PTGS1 PTPRC RAN S100A8 S100A9 SBDS SGK1 SLC30A4 SMC1A SMN1 SMN2 SNCB SOD1 SRSF2 SRSF5 SUZ12
TET1 TG TGIF1 TIA1 TIAL1 TRA TRB TSC22D3 VCAN VEGFA XPO1 ZBTB16 ZNF174
